negative regulation of MyD88-dependent toll-like receptor signaling pathway
Canis lupus familiaris, Gene Ontology annotations

Any process that stops, prevents, or reduces the frequency, rate, or extent of MyD88-dependent toll-like receptor signaling pathway.

Identifier: GO:0034125
Synonyms: negative regulation of MyD88-dependent TLR signaling pathway; negative regulation of MyD88-dependent toll-like receptor signalling pathway
Parent terms: is a negative regulation of toll-like receptor signaling pathway; is a regulation of MyD88-dependent toll-like receptor signaling pathway
Regulates: negatively regulates MyD88-dependent toll-like receptor signaling pathway
Aspect: biological process
Evidence codes: IEA electronic annotation

Genes annotated directly (3):
- SMURF1 (SMAD specific E3 ubiquitin protein ligase 1): involved in, IEA
- SMAD6 (SMAD family member 6): involved in, IEA
- TGFB1 (transforming growth factor beta 1): involved in, IEA
